Gene set: negative regulation of fatty acid biosynthetic process
Species: Homo sapiens
Database: Harmonizome dataset GO Biological Process Annotations
Description: Any process that stops, prevents, or reduces the frequency, rate or extent of the chemical reactions and pathways resulting in the formation of fatty acids. (Gene Ontology, GO_0045717)
Link: http://amigo.geneontology.org/amigo/term/GO:0045717
Set type: biological process
Association: gene-biological process associations from curated gene annotations
Measurement: association by literature curation

Genes (10):
- ACADL (acyl-CoA dehydrogenase long chain)
- ACADVL (acyl-CoA dehydrogenase very long chain)
- APOC1 (apolipoprotein C1)
- APOC3 (apolipoprotein C3)
- BRCA1 (BRCA1 DNA repair associated)
- INSIG1 (insulin induced gene 1)
- INSIG2 (insulin induced gene 2)
- SIRT1 (sirtuin 1)
- TRIB3 (tribbles pseudokinase 3)
- WDTC1 (WD and tetratricopeptide repeats 1)
